# increased airway responsiveness

Organism: Mus musculus (genes given as human orthologs)
Source: Harmonizome dataset MPO Gene-Phenotype Associations
Set type: phenotype
Association: gene-phenotype associations from phenotyping studies of knockout mice
Measurement: association by various assays depending on phenotype

Genes (14):
- AQP5 (aquaporin 5)
- SPRED1 (sprouty related EVH1 domain containing 1)
- IL4R (interleukin 4 receptor)
- C5 (complement C5)
- ITGA9 (integrin subunit alpha 9)
- LPAR2 (lysophosphatidic acid receptor 2)
- GRK5 (G protein-coupled receptor kinase 5)
- SSTR4 (somatostatin receptor 4)
- TACR1 (tachykinin receptor 1)
- IFNG (interferon gamma)
- TBX21 (T-box transcription factor 21)
- CCR3 (C-C motif chemokine receptor 3)
- RUNX3 (RUNX family transcription factor 3)
- ICAM2 (intercellular adhesion molecule 2)

Link: http://www.informatics.jax.org/searches/Phat.cgi?id=MP:0001952
